monoatomic cation transport
Xenopus tropicalis, Gene Ontology annotations

The directed movement of a monoatomic cation, into, out of or within a cell, or between cells, by means of some agent such as a transporter or pore. Monatomic cations (also called simple cations) are positively charged ions consisting of exactly one atom.

Identifier: GO:0006812
Parent terms: is a monoatomic ion transport
Child terms with annotated genes: metal ion transport (430); monoatomic cation transmembrane transport (379)
Aspect: biological process
Further genes annotated only to more specific terms: 450
Evidence codes: IBA biological aspect of ancestor; IEA electronic annotation

Genes annotated directly (3):
- panx3 (pannexin 3): acts upstream of or within, IEA | involved in, IBA
- panx2 (pannexin 2): acts upstream of or within, IEA | involved in, IBA
- panx1 (pannexin 1): acts upstream of or within, IEA | involved in, IBA

Genes annotated directly: acts upstream of or within, IEA (32):
- atp7a (ATPase copper transporting alpha)
- atp7b (ATPase, Cu++ transporting, beta polypeptide)
- LOC116407651 (DELTA-thalatoxin-Avl1a-like)
- LOC116407760 (DELTA-thalatoxin-Avl1b-like)
- LOC116407761 (DELTA-thalatoxin-Avl1a-like)
- LOC116407762 (DELTA-thalatoxin-Avl1a-like)
- slc30a1 (solute carrier family 30 member 1)
- slc30a10 (solute carrier family 30 member 10)
- slc30a2 (solute carrier family 30 member 2)
- slc30a3 (solute carrier family 30 (zinc transporter), member 3)
- slc30a4 (solute carrier family 30 (zinc transporter), member 4)
- slc30a5 (solute carrier family 30 (zinc transporter), member 5)
- slc30a6 (solute carrier family 30 (zinc transporter), member 6)
- slc30a7 (solute carrier family 30 (zinc transporter), member 7)
- slc30a8 (solute carrier family 30 (zinc transporter), member 8)
- slc30a9 (solute carrier family 30 (zinc transporter), member 9)
- slc41a1 (solute carrier family 41 member 1)
- slc41a2 (solute carrier family 41 member 2)
- slc41a3 (solute carrier family 41 member 3)
- slc9a1 (solute carrier family 9 member 1)
- slc9a2 (solute carrier family 9 member A2)
- slc9a2l (solute carrier family 9 member A2 like)
- slc9a3 (solute carrier family 9 member A3)
- slc9a4 (solute carrier family 9 member A4)
- slc9a5 (solute carrier family 9 member A5)
- slc9a6 (solute carrier family 9, subfamily A (NHE6, cation proton antiporter 6), member 6)
- slc9a7 (solute carrier family 9 member A7)
- slc9a8 (solute carrier family 9 member 8)
- slc9a9 (solute carrier family 9, subfamily A (NHE9, cation proton antiporter 9), member 9)
- slc9b2 (solute carrier family 9 member B2)
- slc9d1 (solute carrier family 9 member D1)
- XB5937757 (uncharacterized XB5937757)
